Organism: Homo sapiens
Source: Enrichr library Jensen COMPARTMENTS
Set type: proteins located in a subcellular compartment
Resource: http://compartments.jensenlab.org/

Genes (21):
- PCAT2 (prostate cancer associated transcript 2)
- MYLK (myosin light chain kinase)
- MYBPH (myosin binding protein H)
- CAPN1 (calpain 1)
- MYOM2 (myomesin 2)
- WDTC1 (WD and tetratricopeptide repeats 1)
- CALM3 (calmodulin 3)
- CAST (calpastatin)
- ANKRD2 (ankyrin repeat domain 2)
- FAU (FAU ubiquitin like and ribosomal protein S30 fusion)
- CTSC (cathepsin C)
- CAPN2 (calpain 2)
- ATP11A (ATPase phospholipid transporting 11A)
- NDUFA9 (NADH:ubiquinone oxidoreductase subunit A9)
- ARPC1A (actin related protein 2/3 complex subunit 1A)
- TTN (titin)
- PCAT4 (prostate cancer associated transcript 4)
- CALM1 (calmodulin 1)
- MBTPS2 (membrane bound transcription factor peptidase, site 2)
- ANKRD1 (ankyrin repeat domain 1)
- CAPNS1 (calpain small subunit 1)

Gene set: Skeletal muscle myofibril
